# drug dependence

Organism: Drosophila melanogaster
Source: Alliance of Genome Resources disease annotations
Evidence codes: IEA electronic annotation

A substance dependence that involves the continued use of drugs despite problems related to use of the substance.

Associated genes (19):
- Ace (Acetylcholine esterase): implicated via orthology, IEA based on ACHE (Hsa)
- Cyp18a1 (Cytochrome P450 18a1): implicated via orthology, IEA based on CYP2B6 (Hsa); IEA based on CYP2B6 (Hsa), CYP2D6 (Hsa)
- Cyp305a1 (Cytochrome P450 305a1): implicated via orthology, IEA based on CYP2B6 (Hsa)
- CG4757 (uncharacterized protein): implicated via orthology, IEA based on ACHE (Hsa)
- CG31294 (uncharacterized protein): implicated via orthology, IEA based on TTC12 (Hsa)
- AstC-R2 (Allatostatin C receptor 2): implicated via orthology, IEA based on OPRM1 (Hsa)
- Fas2 (Fasciclin 2): implicated via orthology, IEA based on NCAM1 (Hsa)
- Cyp303a1 (Cytochrome P450 303a1): implicated via orthology, IEA based on CYP2B6 (Hsa)
- CG10226 (uncharacterized protein): implicated via orthology, IEA based on ABCB1 (Hsa)
- CrebB (Cyclic-AMP response element binding protein B): marker via orthology, IEA based on Creb1 (Rno)
- Mdr50 (Multi drug resistance 50): implicated via orthology, IEA based on ABCB1 (Hsa)
- Mdr49 (Multi drug resistance 49): implicated via orthology, IEA based on ABCB1 (Hsa)
- CG34297 (uncharacterized protein): implicated via orthology, IEA based on TTC12 (Hsa)
- CG34274 (uncharacterized protein): implicated via orthology, IEA based on TTC12 (Hsa)
- Jhedup (Juvenile hormone esterase duplication): implicated via orthology, IEA based on ACHE (Hsa)
- CG6980 (uncharacterized protein): implicated via orthology, IEA based on TTC12 (Hsa)
- Est-P (Esterase P): implicated via orthology, IEA based on ACHE (Hsa)
- phtm (phantom): implicated via orthology, IEA based on CYP2B6 (Hsa)
- Mdr65 (Multi drug resistance 65): implicated via orthology, IEA based on ABCB1 (Hsa)

Further genes annotated to more specific terms (84):
- 5-HT2B (5-hydroxytryptamine (serotonin) receptor 2B)
- Acbp1 (Acyl-CoA binding protein 1)
- Acbp2 (Acyl-CoA binding protein 2)
- Acbp3 (Acyl-CoA binding protein 3)
- Acbp4 (Acyl-CoA binding protein 4)
- AGO1 (Argonaute-1)
- Akt (Akt kinase)
- Aldh (Aldehyde dehydrogenase)
- AP-2mu (Adaptor Protein complex 2, mu subunit)
- Arc2 (Activity-regulated cytoskeleton associated protein 2)
- arm (armadillo)
- AstA-R1 (Allatostatin A receptor 1)
- AstA-R2 (Allatostatin A receptor 2)
- brm (brahma)
- CCAP-R (Crustacean cardioactive peptide receptor)
- CG14015 (uncharacterized protein)
- CG15537 (uncharacterized protein)
- CG17754 (uncharacterized protein)
- CG31495 (uncharacterized protein)
- CG32809 (uncharacterized protein)
- CG5112 (uncharacterized protein)
- CG5191 (uncharacterized protein)
- CG7900 (uncharacterized protein)
- CG7910 (uncharacterized protein)
- CG8839 (uncharacterized protein)
- CG8916 (uncharacterized protein)
- comt (comatose)
- cv-2 (crossveinless 2)
- Cyp304a1 (Cytochrome P450 304a1)
- DAT (Dopamine transporter)
- Dh44-R1 (Diuretic hormone 44 receptor 1)
- Dh44-R2 (Diuretic hormone 44 receptor 2)
- dlg1 (discs large 1)
- Dop1R1 (Dopamine 1-like receptor 1)
- Dop1R2 (Dopamine 1-like receptor 2)
- Dop2R (Dopamine 2-like receptor)
- Eaat2 (Excitatory amino acid transporter 2)
- Fadd (Fas-associated death domain)
- Fkbp59 (FK506-binding protein 59kD)
- GABA-B-R1 (metabotropic GABA-B receptor subtype 1)
- Gabat (gamma-aminobutyric acid transaminase)
- Gad1 (Glutamic acid decarboxylase 1)
- GluRIA (Glutamate receptor IA)
- GluRIB (Glutamate receptor IB)
- Gprk1 (G protein-coupled receptor kinase 1)
- Gprk2 (G protein-coupled receptor kinase 2)
- homer (homer)
- inaE (inactivation no afterpotential E)
- Irk1 (Inwardly rectifying potassium channel 1)
- kay (kayak)
- krz (kurtz)
- Lap1 (Lap1)
- Lcch3 (Ligand-gated chloride channel homolog 3)
- mAChR-A (muscarinic Acetylcholine Receptor, A-type)
- mGluR (metabotropic Glutamate Receptor)
- nAChRalpha1 (nicotinic Acetylcholine Receptor alpha1)
- nAChRalpha3 (nicotinic Acetylcholine Receptor alpha3)
- nAChRalpha4 (nicotinic Acetylcholine Receptor alpha4)
- nAChRbeta1 (nicotinic Acetylcholine Receptor beta1)
- nAChRbeta2 (nicotinic Acetylcholine Receptor beta2)
- nan (nanchung)
- Nmdar1 (NMDA receptor 1)
- Nmdar2 (NMDA receptor 2)
- NPFR (Neuropeptide F receptor)
- Octalpha2R (alpha2-adrenergic-like octopamine receptor)
- per (period)
- ple (pale)
- PMCA (plasma membrane calcium ATPase)
- put (punt)
- Rbpn-5 (Rabaptin-5)
- Rdl (Resistant to dieldrin)
- rl (rolled)
- SecCl (Secretory chloride channel)
- sick (sickie)
- Sirt1 (Sirtuin 1)
- Sirt2 (Sirtuin 2)
- Smox (Smad on X)
- sNPF-R (short neuropeptide F receptor)
- sr (stripe)
- Ten-a (Tenascin accessory)
- Ten-m (Tenascin major)
- TkR99D (Tachykinin-like receptor at 99D)
- Trhn (Tryptophan hydroxylase neuronal)
- vn (vein)

Identifier: DOID:9974
Synonyms: drug addiction
Parent terms: is a substance dependence
Child terms with annotated genes: opiate dependence (69); cocaine dependence (46); hallucinogen dependence (10)
